GO term: regulation of actin filament length
Species: Rattus norvegicus
Database: Gene Ontology annotations
Description: Any process that controls the length of actin filaments in a cell.
Identifier: GO:0030832
Parent terms: is a regulation of cellular component size; is a regulation of actin cytoskeleton organization
Child terms with annotated genes: regulation of actin polymerization or depolymerization (152)
Aspect: biological process
Evidence codes: IBA biological aspect of ancestor; IEA electronic annotation; ISO sequence orthology; ISS sequence or structural similarity

Genes annotated directly (3):
- Myo3b (myosin IIIB): involved in, IBA; IEA; ISO
- Myo3a (myosin IIIA): involved in, IBA; IEA; ISO
- Eps8 (EGFR pathway substrate 8, signaling adaptor): involved in, ISS; ISO

Further genes annotated to more specific terms (151):
Nphs1, Ssh2, Add2, Avil, Tmod2, Hax1, LOC102551431, Cfl1, Arpc2, Cracd, Pik3ca, Map3k1, Pfn1, Nckap1, Bag4, Kank4, Pak3, Carmil1, Dbn1, Tpm1, Rasa1, Specc1l, Plek, Arhgap28, Svil,
Twf2, Csf3, Bin1, Fchsd2, Naa80, Ptk2b, Tmsb15b2, Add1, Cyfip1, Prex1, Cyria, Brk1, Capg, Arfgef1, Carmil2, Fchsd1, Actr3, Twf1, Lats1, Actn2, Swap70, Shroom2, Hip1r, Arhgap35, Arpc5l,
Fmn1, Eln, Snx9, Alox15, Pfn2, Fer, Flii, Mkks, Pfn3, Wdr1, Ccl24, Gsn, Gba2, Tmod1, Kank1, Myo1c, Abitram, C3h15orf62, Myadm, Pdxp, Mtor, F2rl1, Icam1, Add3, Lima1,
Capzb, Mk1, Tmod4, Capn1, Plekhh2, Baiap2, Capza1, Cit, Cdc42ep1, Dstn, Lmod2, Rictor, Lmod1, Arhgap18, Cyfip2, Dlg1, Rhoa, Sh3bp1, Kank2, Esam, Cotl1, Slit2, Cttn, Lmod3, Washc1,
Cyrib, Hcls1, Ccl21, Arf6, Kirrel1, Nck2, Bbs4, Rdx, Fhod3, Sema5a, Prkce, Arpc5, Pik3r2, Nckap1l, Ppp1r9a, Tmsb4x, Was, Mrtfa, Cdc42ep2, Arhgap40, ENSRNOG00000068258, Prkcd, Daam2, Pycard, Pecam1,
Washc2c, Tlr2, Baiap2l1, 4933400A11Rik, Ssh3, Dbnl, Capza2, Nck1, Vil1, Coro1a, Mtpn, Ccl11, Cfl2, Scin, Mlst8, Tmod3, Vasp, Plekhg2, Cdc42ep4, Capza3, Vill, Rac1, Ssh1, Evl, Kank3,
Grb2
